Organism: Homo sapiens
Source: Gene Ontology annotations
Aspect: molecular function
Evidence codes: IDA direct assay

Genes annotated directly (1):
- TRPM2 (transient receptor potential cation channel subfamily M member 2): enables, IDA PMID:30467180

GO term: mono-ADP-D-ribose binding
Binding to monomeric ADP-D-ribose, an ADP-aldose having ribose as the aldose fragment.
Identifier: GO:0072571
Synonyms: mADPr binding
Parent terms: is a ADP-D-ribose binding
